Organism: Homo sapiens
Source: Alliance of Genome Resources disease annotations
Evidence codes: IAGP association of genotype and phenotype

Associated genes (1):
- IER3IP1 (immediate early response 3 interacting protein 1): implicated, IAGP

Disease: microcephaly, epilepsy, and diabetes syndrome 1
A microcephaly, epilepsy, and diabetes syndrome that has material basis in homozygous or compound heterozygous mutation in the IER3IP1 gene on chromosome 18q21.
Identifier: DOID:0070830
Synonyms: IER3IP1-RELATED CONDITION; MEDS1
Parent terms: is a microcephaly, epilepsy, and diabetes syndrome
